# L-glutamine

Organism: Homo sapiens
Source: DSigDB
Evidence: text mining of abstracts

Genes named with it (190):
- STAT3: PMID 24799285, 22230249, 24523552, 23967334, 24721162, 21486047
- CHUK: PMID 20703094, 24792914, 22155370, 20660351, 20659425, 23592772
- IL10: PMID 23351361, 23773381, 21840024, 21398397, 20028208, 20338592
- AKR1B1: PMID 19833203, 21450727, 21714804, 22344533, 20869592, 21505847
- APP: PMID 23054835, 21676488, 20399219, 24161403, 19748514, 20732423
- RNASEH2A: PMID 23341638, 24177576, 22399227, 20188788, 23261451, 22970285
- MTOR: PMID 23663782, 24235130, 20424262, 22641689, 22996802, 23408971
- GGT2P: PMID 24231012, 24922639, 20561680, 20654103, 19950230, 22960318
- NFKB1: PMID 20094742, 20232225, 20503476, 20599905, 19825222, 20188788
- LDHA: PMID 21767386, 21726667, 25027430, 20945480, 19885855, 22453904
- FN1: PMID 23593224, 24751466, 22858378, 23075332, 24499047, 21687692
- HP: PMID 22312459, 23504628, 21799299, 22847641, 22137260, 24416230
- HEBP1: PMID 22789539, 24062691, 23469253, 23583300, 23965987, 23758915
- AURKB: PMID 23661628, 21169511, 23000343, 22689580, 23595206, 24588402
- DDR2: PMID 21047799, 24666435, 19423614, 20593119, 24187136, 23300147
- SLC38A5: PMID 24183194, 20652025, 20036385, 22100603, 22821889, 24058663
- SLC7A5: PMID 24603303, 19966165, 22898570, 20852181, 22215663, 20061171
- MTG1: PMID 22749528, 22069550, 23236136, 21070828, 22038055, 20376346
- MAP1LC3A: PMID 21217767, 23307288, 20104018, 23576438, 20935460, 24358196
- ATP1A3: PMID 22500761, 22292820, 22131404, 20307692, 21300695, 24236096
- CSN2 (casein beta): PMID 20181781, 23235330, 23648855, 22653499, 22129885, 21886907
- SLC25A20: PMID 23091169, 20418874, 21801442, 20558522, 23567306, 20623149
- GMPS: PMID 20851095, 23104439, 22432907, 22119138, 22505415, 19900465
- HMOX1: PMID 21315007, 21315007, 23172166, 23172166, 21219957, 22544840
- BCL2L1: PMID 23562578, 23080342, 23589839, 23261451, 22685289, 23117580
- RHO: PMID 22521231, 20652025, 21137053, 20600911, 24386591, 20375327
- PLAU: PMID 20420509, 20227407, 23153536, 22251933, 24973213, 24973213
- EGFR (epidermal growth factor receptor): PMID 21179209, 21179209, 23859617, 24922639, 24217114, 23275616
- TWNK: PMID 23765441, 23659897, 23820820, 21635785, 22337953, 20637808
- BCL2: PMID 21425579, 21473000, 20213841, 20599905, 21349270, 20884886
- OGT: PMID 22988095, 24744983, 22069332, 23201773, 19607882, 23836420
- HSPA4: PMID 21969373, 22778258, 24196953, 21071151, 24449167, 22709427
- KAT5: PMID 24229619, 22134091, 24058446, 21465165, 21427130, 22448206
- ASRGL1: PMID 23762991, 23161488, 24003863, 24349380, 20303595, 23585457
- SLC5A4: PMID 20421923, 22301059, 21187287, 21864754, 21864754, 23871407
- NPHS1: PMID 24094812, 21728998, 20570723, 20570723, 20159306, 21373770
- PRDX1: PMID 24291519, 22426400, 21555070, 24677642, 22577145, 22577145
- SETD2: PMID 22339657, 24412394, 23574724, 24506869, 22498643, 23999440
- F3: PMID 24561970, 24178294, 23495872, 23219902, 24508628, 21336437
- ATXN3: PMID 23139745, 22234302, 21533208, 21827905, 23251648, 20064935
- HIF1A: PMID 22195744, 24812272, 24879016, 23661628, 23661628, 24486645
- PPARG (peroxisome proliferator activated receptor gamma): PMID 19783707, 20188788, 22741533, 22138129, 23794090, 23799534
- JPH3: PMID 21555065, 21555070, 21555070, 21555070, 22367996, 22367996
- TLR4: PMID 21184675, 21575351, 21575351, 24952788, 24742067, 24742067
- CD8A: PMID 25090630, 19783102, 24089227, 22648843, 20718183, 23522839
- SLC43A2: PMID 23783455, 24367072, 21511949, 21511949, 21511949, 20595637
- F9: PMID 22858096, 21640701, 22850052, 20636375, 24178294, 23806788
- SPARC: PMID 21791172, 21653538, 22523092, 20232225, 23100324, 22113611
- CYCS: PMID 20416313, 21265508, 20497470, 20851218, 20665636, 21069748
- SLC25A21: PMID 22216210, 22157018, 22033378, 21293034, 21512157, 23904095
- CFB: PMID 23613618, 23315157, 24615496, 24305301, 24655392, 24721069
- TGM2: PMID 22698685, 21300794, 20488756, 23800413, 23454274, 22086212
- BDNF-AS: PMID 23066670, 24926995, 22410294, 21106706, 24019939, 24105466
- WDTC1: PMID 21979921, 22461486, 21554370, 22369471, 24474793, 22119138
- HSPA5: PMID 22627132, 23037174, 21705419, 22530004, 24300666, 19952345
- ACKR5: PMID 24405660, 23172166, 24886834, 22527286, 25095350, 24252724
- ASS1: PMID 22293354, 20299258, 23430554, 21915614, 24945279, 24945279
- HSPA2: PMID 22319056, 19628228, 21916928, 20726892, 23395854, 23904097
- HPD: PMID 20304006, 21799895, 21533644, 19834967, 21653538, 22178781
- PON2: PMID 21465165, 19223938, 23894162, 23894162, 23625196, 25089090
- TARDBP (TAR DNA binding protein): PMID 20554523, 22734670, 22526021, 20740007, 23644307, 21135580
- CD55: PMID 21561916, 21270163, 22891683, 20549713, 23516473, 24324398
- PHF11 (PHD finger protein 11): PMID 20558522, 20497470, 24788406, 22734583, 22042278, 22904302
- ALB: PMID 24918725, 19765954, 22254124, 23601132, 24578449, 21840024
- PLXNA3: PMID 23070303, 20576166, 23113946, 20959627, 20355127, 21642235
- CD4: PMID 23213313, 25090630, 24979191, 19783102, 21638931, 23624505
- GCK: PMID 20829225, 24139844, 21548977, 21548977, 21548977, 22898570
- TAS2R62P (taste 2 receptor member 62, pseudogene): PMID 23421521, 23720495, 21625618, 24960609, 20399219, 22723742
- POMC: PMID 22609796, 22840611, 21537909, 25057205, 24518862, 25049613
- DLD: PMID 21767386, 23470539, 21960526, 22101407, 23995961, 23995961
- OCLN: PMID 23370678, 23370678, 24285149, 24477834, 24095638, 22903217
- HTT: PMID 22801429, 21294586, 24804153, 20026071, 23148417, 22306404
- PALS2: PMID 22118695, 22847641, 22137260, 24891768, 23721689, 24416230
- KCNJ14: PMID 23644307, 21109527, 24298989, 22494772, 23172908, 25090004
- SMARCA5: PMID 21670156, 20679490, 22510062, 22510062, 21949845, 21949845
- SLC30A10: PMID 22787139, 22787139, 24206368, 21244337, 22957668, 22957668
- TP53: PMID 23622513, 23019099, 22641689, 23906881, 23334421, 22110706
- ROCK1: PMID 20181781, 23562876, 20931522, 20410122, 23409115, 24284827
- PML: PMID 21304940, 21304940, 20667015, 24882209, 24882209, 20732421
- ATOX1: PMID 20869591, 20869591, 20304006, 21900557, 21900557, 24711972
- NUP62: PMID 23637164, 21916928, 20935460, 20635090, 21544590, 23469253
- KCNJ3: PMID 24140288, 21073932, 20467247, 23689113, 22610430, 21999665
- FUS: PMID 22734670, 23172909, 21921521, 23644307, 21135580, 21109527
- TNF: PMID 23884693, 20064572, 20094742, 20424262, 20573494, 19783102
- CBX8: PMID 21311605, 20432447, 21958853, 23951286, 23053530, 23875632
- GCG: PMID 21593352, 21593352, 21209017, 21209017, 20971535, 20971535
- EMCN: PMID 21845507, 24020758, 21078137, 24721212, 20521304, 20669171
- POLD4 (DNA polymerase delta 4, accessory subunit): PMID 20232225, 23080342, 22020559, 24588402, 21889331, 22198502
- DHFR: PMID 20513425, 23041548, 24744983, 23537700, 21240401, 24730604
- MYC: PMID 21619705, 22464321, 21762821, 19881548, 24047273, 24006067
- PVALB (parvalbumin): PMID 23389298, 23396207, 22623413, 20549713, 22806932, 21296891
- LYZ: PMID 21806159, 21166442, 21087031, 22205671, 22205671, 24817726
- CDT1: PMID 24037265, 24037265, 21075140, 21075140, 22847428, 21465263
- EIF4EBP1: PMID 21113813, 21861169, 22157018, 23486913, 22367610, 21293034
- DHRS9: PMID 20008543, 22292820, 19996106, 20152113, 22402331, 21832090
- TSHZ1: PMID 22633877, 23047744, 23197749, 23699518, 23431382, 20950678
- TRAP1 (TNF receptor associated protein 1): PMID 21813737, 21403864, 19837405, 21471208, 23499678, 23665061
- GFAP: PMID 20375327, 21791172, 21620935, 23896528, 23990215, 21909402
- TSC1: PMID 21490425, 23142078, 23762991, 20513425, 23388203, 23322302
- IL27: PMID 23184956, 24434415, 24147103, 22137260, 22137260, 21606346
- ADAR: PMID 20102521, 22514516, 22366356, 22226999, 22226999, 22226999
- MAPK3: PMID 23630944, 24300666, 22190182, 23275616, 21713359, 20375713
- OPTN: PMID 22291598, 23498057, 24275653, 22446825, 24413629, 24413629
- VEGFA: PMID 22275108, 24264045, 22230249, 22284340, 22284340, 22001907
- TBP: PMID 23665119, 21653638, 23699518, 24510561, 21562248, 22530004
- GLUD1 (glutamate dehydrogenase 1): PMID 22698447, 21756354, 23507704, 24296575, 21903295, 21621574
- PCNA: PMID 21080177, 23769973, 24712400, 21800645, 21800645, 19903862
- FGF4: PMID 23055521, 22649566, 22649566, 21813737, 23328693, 20834230
- SLC7A1: PMID 23197749, 19889810, 20950678, 21130833, 21911895, 21513696
- UBE2K: PMID 23622513, 23499005, 24706802, 22333271, 24298020, 23653622
- IGLL1: PMID 20535808, 19953341, 23745684, 21712832, 21796713, 21945305
- ABCA1: PMID 20586115, 20422428, 22733771, 24129191, 21169511, 23283505
- PRSS3: PMID 21799483, 21784994, 21715969, 21292286, 19819899, 19526310
- DNAJB1: PMID 23226463, 23358669, 24196953, 23924684, 23791384, 23791384
- SLC1A3: PMID 20882406, 20882406, 24246642, 21373770, 21769945, 21525297
- PUDP: PMID 21071852, 23070303, 24657507, 20959627, 20355127, 22556411
- BRD2: PMID 21601263, 23050662, 24754924, 23439008, 23335609, 23241220
- EPHB2: PMID 20554958, 22334892, 24588402, 21889331, 22560595, 22190182
- SIRT1: PMID 22778258, 22956852, 22131404, 23549885, 24602787, 20801633
- PRRT2: PMID 23454274, 21829758, 20801633, 20053912, 21655447, 24106489
- ATXN7: PMID 22367614, 22367614, 22367614, 23226359, 23226359, 23226359
- SHBG: PMID 20959048, 21713704, 22224253, 24705750, 24351532, 24351534
- GAD2: PMID 20664610, 23059905, 24206368, 21091475, 21338644, 23238039
- ATP1B1: PMID 20798673, 20382768, 22709427, 19714378, 23576438, 22510062
- JUP: PMID 20345946, 20064572, 23132345, 23224520, 21755355, 22085244
- SLC17A5: PMID 20080263, 20676498, 23384996, 22791934, 23638213, 23922725
- DHDDS: PMID 21234393, 21338644, 21378254, 23303669, 22661690, 24957048
- HK1: PMID 22617512, 22617512, 24352250, 23700291, 23154538, 24599044
- HBB: PMID 21593352, 24471793, 24471793, 20597895, 21915614, 21296891
- IL4: PMID 23644820, 23644820, 24147103, 23212119, 22137260, 22777117
- ZRSR2: PMID 21511949, 20338592, 24988355, 22841570, 22219301, 22219301
- CDCA7L: PMID 24988355, 24886834, 21264830, 21264830, 22465672, 22465672
- GRM2: PMID 22206833, 20102521, 22514516, 20082658, 22366356, 21832090
- CSF2: PMID 22735238, 22905140, 23564115, 21872444, 23613008, 21113738
- ATP8A2 (ATPase phospholipid transporting 8A2): PMID 23763941, 24987195, 20403078, 23142078, 21979921, 22461486
- MTR: PMID 21536110, 23613944, 22160259, 23850693, 20451628, 21398045
- HDAC2: PMID 22347433, 24865773, 24865773, 23864673, 22741533, 24594842
- GPX1: PMID 22042106, 24354504, 22033432, 21911895, 22446825, 21225016
- SLC1A7: PMID 24989664, 24837098, 23756778, 20448142, 20448142, 22113081
- CRTC1: PMID 22749528, 23223232, 22589249, 24476960, 22039046, 22179316
- TSPAN1: PMID 21364602, 24752331, 20161990, 20492358, 20492358, 24854847
- SLC25A1: PMID 24503052, 22996645, 21930098, 24477477, 24423621, 24532074
- TAOK1: PMID 22634383, 20503476, 22155370, 21378248, 24782618, 23592772
- DECR1: PMID 22040003, 20570523, 23334421, 22549953, 22841746, 24175558
- YWHAG: PMID 23696636, 23754227, 21835928, 23213356, 23340677, 21245341
- IRF6: PMID 22222295, 24123237, 23498057, 21713704, 24206426, 20338592
- POTEF: PMID 23465886, 21930920, 21552328, 22777743, 23484083, 24732115
- ARID4B: PMID 22536489, 20149231, 20071143, 21861170, 23756281, 21621574
- PGP: PMID 20936640, 23359592, 23522839, 20547212, 22777117, 21175585
- ISYNA1: PMID 20599905, 21349270, 23471883, 22885179, 22033378, 23819902
- PDSS2: PMID 22773688, 21336284, 21117121, 23469253, 19924636, 20124096
- ME3: PMID 23334421, 23334421, 22373647, 22224854, 21684277, 24957048
- TRAF3: PMID 20444706, 22277499, 24815030, 22530004, 20726892, 24462098
- RUNX2: PMID 22741925, 22741925, 22912713, 22912713, 20560987, 20407796
- HPCA: PMID 20043227, 21550405, 23054835, 21921472, 22393909, 23827678
- CX3CR1: PMID 20159555, 21677773, 21677773, 22778253, 24685680, 24685680
- EGF (epidermal growth factor): PMID 23896528, 24305301, 21852536, 22538822, 20088850, 19850060
- HSPB2: PMID 22621211, 21705419, 24524905, 20843828, 20726892, 22544840
- SOD1 (superoxide dismutase 1): PMID 23196608, 21548977, 21483737, 24272777, 21660502, 24425868
- GGH: PMID 22161076, 24648580, 24623283, 23390995, 22105729, 20556765
- ATG7: PMID 22621211, 23894380, 24203955, 23959381, 20702701, 23965987
- IL6: PMID 22086211, 23884693, 21736826, 23351361, 23498057, 21840024
- LY6E: PMID 21292779, 21906541, 22526021, 21824437, 21824437, 23224816
- MPO: PMID 22678555, 21081863, 22706022, 19783707, 20817408, 23090961
- PTBP2: PMID 23769973, 21921521, 24954906, 23192344, 23408971, 24840975
- AQP4: PMID 22361023, 22361023, 23022607, 23022607, 23022607, 20124096
- ITPR3: PMID 22056561, 22056561, 22056561, 22929228, 20226542, 21210219
- CAV3 (caveolin 3): PMID 21867571, 24486645, 22236876, 22236876, 23776484, 23860382
- PRDX2: PMID 22206385, 20495349, 20224794, 20107013, 22517861, 22455928
- KRT10: PMID 23303778, 22367614, 22678789, 21384195, 23274893, 22037589
- ROS1: PMID 24594796, 25090630, 24918543, 23625346, 20955683, 24280108
- S100A1: PMID 21384195, 23168529, 21909402, 23509668, 20124096, 21958864
- VCP: PMID 20410307, 21653538, 22133674, 20604808, 20126661, 23782134
- SRSF5: PMID 21577324, 21577324, 22134925, 20339376, 23933208, 23933208
- SLC1A2: PMID 24059854, 22114258, 23896528, 24246642, 21373770, 21909402
- ERBB2: PMID 21078137, 20869738, 23429089, 23507704, 20603155, 24125731
- PC: PMID 21555572, 23966981, 24117599, 22697356, 23285016, 23756199
- NDUFA5: PMID 22048646, 23954443, 24474689, 21824500, 22770870, 21133850
- TRAPPC9: PMID 23783455, 24599433, 22230249, 20014438, 23133760, 23133760
- IL2: PMID 23351361, 20883322, 20883322, 24206426, 23412711, 20517889
- CYREN (cell cycle regulator of NHEJ): PMID 23262330, 23601132, 21330627, 23011898, 22219281, 21129877
- APRT: PMID 20600125, 22280445, 22792117, 23201305, 20831857, 22246263
- INS: PMID 20122815, 21097770, 23545829, 21613604, 23348639, 22180370
- IGFBP1: PMID 22254124, 22668795, 22052204, 20097678, 22952056, 21763311
- MMVP1: PMID 23499005, 21835928, 22039046, 22538822, 23935103, 23630944
- IDH2: PMID 25035108, 24755473, 22238332, 22080945, 24030823, 21045145
- PHETA1: PMID 22684915, 22230249, 22399715, 22399227, 20512995, 20512995
- TGM5: PMID 23800413, 23331848, 23206699, 23206699, 23206699, 23206699
- LEP: PMID 20448142, 22052204, 21698367, 23566614, 20658157, 21393862
- CASP3: PMID 21799895, 21425579, 22110140, 22511757, 20660116, 19889810
